Organism: Homo sapiens
Source: CellMarker 2.0
Tissue: Umbilical cord
Condition: normal

Marker genes (17):
- CD14 (CD14 molecule): experiment (PMID 23560527)
- CD34 (CD34 molecule): experiment (PMID 21925144, 23560527, 26244156, 32187077)
- CD44 (CD44 molecule (IN blood group)): experiment (PMID 21925144, 26244156, 31434805, 32187077)
- DPP4 (dipeptidyl peptidase 4): reported as CD26; experiment (PMID 32187077)
- ENG (endoglin): experiment (PMID 21925144, 23560527, 26244156, 26339985, 31434805, 32187077)
- HLA-DR: experiment (PMID 21925144)
- HLA-I: experiment (PMID 21925144)
- ITGB1 (integrin subunit beta 1): reported as CD29; experiment (PMID 21925144, 26339985, 32187077)
- MCAM (melanoma cell adhesion molecule): reported as CD146; experiment (PMID 31434805)
- NGFR (nerve growth factor receptor): reported as CD271; experiment (PMID 31434805)
- NT5E (5'-nucleotidase ecto): reported as CD73; experiment (PMID 21925144, 23560527, 31434805, 32187077)
- PDGFRβ: experiment (PMID 31434805)
- PECAM1 (platelet and endothelial cell adhesion molecule 1): reported as CD31; experiment (PMID 21925144, 23560527)
- PROM1 (prominin 1): reported as CD133; experiment (PMID 26244156)
- PTPRC (protein tyrosine phosphatase receptor type C): reported as CD45; experiment (PMID 21925144, 23560527)
- Stro-1: experiment (PMID 31434805)
- THY1 (Thy-1 cell surface antigen): reported as CD90; experiment (PMID 23560527, 26244156, 31434805, 32187077)

Cell type: Mesenchymal stem cell, Umbilical cord
Cell Ontology: CL:0000134
Papers: Mesenchymal stromal cells lower platelet activation and assist in platelet formation in vitro. JCI insight 2019 (PMID 31434805) | Differentiation of human umbilical cord mesenchymal stem cells into dermal fibroblasts in vitro. Biochemical and biophysical research communications 2011 (PMID 21925144) | Mesenchymal stem cells maintain long-term in vitro stemness during explant culture. Tissue engineering. Part C, Methods 2013 (PMID 23560527) | In vitro differentiation of human umbilical cord Wharton's jelly mesenchymal stromal cells to insulin producing clusters. World journal of clinical cases 2015 (PMID 26244156) | Effects of maternal age on the expression of mesenchymal stem cell markers in the components of human umbilical cord. Folia histochemica et cytobiologica 2015 (PMID 26339985) | Human Umbilical Cord-Derived Mesenchymal Stem Cells for Acute Respiratory Distress Syndrome. Critical care medicine 2020 (PMID 32187077)
